# negative regulation of UDP-N-acetylglucosamine biosynthetic process

Organism: Canis lupus familiaris
Source: Gene Ontology annotations
Aspect: biological process
Evidence codes: IEA electronic annotation

Any process that stops, prevents or reduces the frequency, rate or extent of the UDP-N-acetylglucosamine biosynthetic process.

Genes annotated directly (1):
- AMDHD2 (amidohydrolase domain containing 2): involved in, IEA

Identifier: GO:0106279
Parent terms: is a negative regulation of biosynthetic process; is a negative regulation of phosphorus metabolic process; is a negative regulation of nucleobase-containing compound metabolic process; is a negative regulation of small molecule metabolic process; is a regulation of UDP-N-acetylglucosamine biosynthetic process
Regulates: negatively regulates UDP-N-acetylglucosamine biosynthetic process
